GO term: dendrite extension
Species: Canis lupus familiaris
Database: Gene Ontology annotations
Description: Long distance growth of a single dendrite involved in cellular development.
Identifier: GO:0097484
Parent terms: is a neuron projection extension
Aspect: biological process
Evidence codes: IBA biological aspect of ancestor; IEA electronic annotation

Genes annotated directly (2):
- A0A8I3PMX5: involved in, IBA; IEA
- CDKL3 (cyclin dependent kinase like 3): involved in, IBA; IEA

Genes annotated directly: involved in, IEA (4):
LLPH, TMEM108, WASF1, SH3GL2
